Structure: adult pericerebral fat mass
Species: Drosophila melanogaster
Database: Alliance of Genome Resources curated wild-type expression
Description: Part of the adult fat body that is found in the head, surrounding the brain (Pokrzywa et al., 2010; Vodala et al., 2012).
Identifier: FBbt:00048409
Synonyms: head fat body; peri-cerebral adult fat mass; peri-cerebral fat body; pericerebral fat body
Parent terms: is a portion of tissue; part of adult head; part of adult fat body

Genes expressed here (2):
- Lsp2 (Larval serum protein 2): (adult stage, in situ reporter) PMID:23122660
- to (takeout): (adult stage, in situ reporter) PMID:12435630; (adult stage, in situ reporter) PMID:17264888; 1 more
